Relations of Homo sapiens PPP1R3A in curated interaction databases, through Pathway Commons

PPP1R3A interacts with ADISSP (BioGRID) [PMID 24366813]; BRCA1 (BioGRID) [PMID 17511879]; CBX6 (IntAct) [PMID 21282530]; CCDC85B (BioGRID) [PMID 24366813]; CCDC85C (BioGRID) [PMID 24366813]; CDCA2 (BioGRID) [PMID 24366813]; CEP55 (BioGRID) [PMID 29743530]; CNST (BioGRID) [PMID 24366813]; DNAAF10 (BioGRID) [PMID 24366813]; EP300 (BioGRID) [PMID 33742100]; ERBIN (BioGRID) [PMID 24366813]; FAM20C (IntAct) [PMID 22582013]; KIF18A (BioGRID) [PMID 24366813]; LMTK2 (BioGRID) [PMID 24366813]; MKI67 (BioGRID) [PMID 24366813]; NUP50 (BioGRID) [PMID 24366813]; PDRG1 (BioGRID) [PMID 24366813]; PEAK1 (BioGRID) [PMID 24366813]; PFDN2 (BioGRID) [PMID 24366813]; PFDN6 (BioGRID) [PMID 24366813]; PIH1D1 (BioGRID) [PMID 24366813]; PLN (BioGRID/HPRD) [PMID 9845327]; POLR2E (BioGRID) [PMID 24366813]; PPP1CA (BioGRID) [PMID 24366813]; PPP1CB (BioGRID) [PMID 15016827, 24366813].
PPP1R3A interacts with PPP1CC (BioGRID) [PMID 15016827]; PPP1R10 (BioGRID) [PMID 24366813]; PPP1R11 (BioGRID) [PMID 24366813, 33058883]; PPP1R13B (BioGRID) [PMID 24366813]; PPP1R13L (BioGRID) [PMID 24366813, 29743530]; PPP1R18 (BioGRID) [PMID 24366813]; PPP1R2 (BioGRID) [PMID 24366813]; PPP1R7 (BioGRID) [PMID 24366813, 33058883]; PPP1R8 (BioGRID) [PMID 24366813]; PPP1R9A (BioGRID) [PMID 24366813]; PPP1R9B (BioGRID) [PMID 24366813]; PPP3CB (BioGRID) [PMID 24366813]; RIF1 (BioGRID) [PMID 24366813]; RPAP3 (BioGRID) [PMID 24366813]; RPS6KA1 (HPRD) [PMID 10648825]; RRP1B (BioGRID) [PMID 24366813]; RUVBL2 (BioGRID) [PMID 24366813]; SCRIB (BioGRID) [PMID 24366813]; SHOC2 (BioGRID) [PMID 24366813]; SLC5A5 (BioGRID) [PMID 31672844]; TOX4 (BioGRID) [PMID 24366813]; TP53BP2 (BioGRID) [PMID 24366813]; TPRN (BioGRID) [PMID 24366813]; UBXN2B (BioGRID) [PMID 33058883]; URI1 (BioGRID) [PMID 24366813].
PPP1R3A interacts with VCP (BioGRID) [PMID 33058883]; WDR82 (BioGRID) [PMID 24366813]; YLPM1 (BioGRID) [PMID 24366813]; ZFYVE9 (BioGRID) [PMID 24366813].